# sterol 3-beta-glucosyltransferase activity

Organism: Arabidopsis thaliana
Source: Gene Ontology annotations
Aspect: molecular function
Evidence codes: IDA direct assay; IEA electronic annotation; IMP mutant phenotype

Catalysis of the reaction: UDP-glucose + a sterol = UDP + an O-glucosylsterol.

Genes annotated directly (2):
- SGT (UDP-Glycosyltransferase superfamily protein): enables, IDA PMID:17324374; IEA
- UGT80B1 (UDP-Glycosyltransferase superfamily protein): enables, IMP PMID:19641030; IEA

Identifier: GO:0016906
Synonyms: sterol glucosyltransferase activity; sterol:UDPG glucosyltransferase activity; UDP-glucose:sterol glucosyltransferase activity; UDPG:sterol glucosyltransferase activity
Parent terms: is a UDP-glucosyltransferase activity
